Organism: Xenopus laevis
Source: Alliance of Genome Resources disease annotations
Evidence codes: IEA electronic annotation

Associated genes (1):
- trim32.L (tripartite motif containing 32 L homeolog): implicated via orthology, IEA based on TRIM32 (Hsa)

Disease: Bardet-Biedl syndrome 11
A Bardet-Biedl syndrome that has material basis in mutation in the TRIM32 gene on chromosome 9q33.
Identifier: DOID:0110133
Synonyms: BBS11
Parent terms: is a Bardet-Biedl syndrome
